Disease: CHAND syndrome
Species: Homo sapiens
Database: Orphanet rare diseases and associated genes
Description: A rare ectodermal dysplasia syndrome characterized by the association of sparse, woolly, curly hair, ankyloblepharon, and nail dysplasia. Additional reported features include abnormal oral frenula, bifid tongue, lip pits, adhesions between upper and lower lips, hypertelorism and flat nasal bridge, alveolar synechia, and imperforate vagina.
Identifier: ORPHA:1401
Parent terms: is a Ectodermal dysplasia syndrome; is a Syndrome or malformation associated with head and neck malformations; is a Genetic syndrome or malformation associated with head and neck malformations

Associated genes (1):
- RIPK4 (receptor interacting serine/threonine kinase 4): disease-causing germline mutation(s), PMID:28940926 PMID:25098893
